# polyubiquitinated misfolded protein transport

Organism: Sus scrofa
Source: Gene Ontology annotations
Aspect: biological process
Evidence codes: IEA electronic annotation

The directed movement of misfolded polyubiquitinated proteins in a cell, including the movement of proteins between specific compartments or structures within a cell.

Genes annotated directly (1):
- HDAC6 (histone deacetylase 6): involved in, IEA

Identifier: GO:0070845
Synonyms: polyubiquitylated misfolded protein transport
Parent terms: is a misfolded protein transport; is a polyubiquitinated protein transport
